microRNA set: hsa00970 Aminoacyl tRNA biosynthesis
Species: Homo sapiens
Database: miEAA, miRWalk Pathways mature

microRNAs (67):
hsa-miR-186-5p, hsa-let-7e-5p, hsa-miR-16-5p, hsa-miR-15b-5p, hsa-miR-93-5p, hsa-miR-99a-5p, hsa-miR-218-5p, hsa-miR-92a-3p, hsa-miR-30a-5p, hsa-miR-21-5p, hsa-miR-421, hsa-miR-17-5p, hsa-miR-29a-3p, hsa-miR-193b-3p, hsa-miR-100-5p, hsa-miR-1226-3p, hsa-miR-23b-3p, hsa-miR-484, hsa-miR-26b-5p, hsa-miR-24-3p, hsa-miR-149-5p, hsa-miR-192-5p, hsa-miR-9-5p, hsa-miR-93-3p, hsa-miR-296-3p,
hsa-miR-503-5p, hsa-miR-30d-5p, hsa-let-7a-5p, hsa-miR-615-3p, hsa-let-7b-5p, hsa-miR-222-3p, hsa-miR-26a-5p, hsa-miR-744-5p, hsa-miR-324-5p, hsa-miR-760, hsa-miR-324-3p, hsa-miR-378a-5p, hsa-miR-342-3p, hsa-miR-155-5p, hsa-miR-652-3p, hsa-miR-320a-3p, hsa-miR-19b-3p, hsa-miR-124-3p, hsa-miR-92b-3p, hsa-miR-10a-5p, hsa-miR-98-5p, hsa-miR-331-3p, hsa-miR-191-5p, hsa-miR-423-5p, hsa-miR-935,
hsa-miR-130b-3p, hsa-miR-877-3p, hsa-miR-183-5p, hsa-miR-339-5p, hsa-miR-106b-5p, hsa-miR-101-3p, hsa-miR-505-5p, hsa-miR-140-3p, hsa-miR-197-3p, hsa-miR-185-5p, hsa-let-7f-5p, hsa-miR-221-3p, hsa-miR-196b-5p, hsa-miR-215-5p, hsa-miR-424-5p, hsa-miR-766-3p, hsa-let-7c-5p
